ZNF99 (zinc finger protein 99)
Homo sapiens, ChEA3 tissue library, other lower GI

Content: genes co-expressed with the factor in samples of this tissue

Co-expressed genes (300):
ZNF793, ARB2A, ZBTB8A, ZNF8, MPV17L, DNAL1, ZNF567, ZNF382, ZNF431, PRP4K, LYRM7, NPFFR1, RNPC3, BBOF1, ARID4B, CCDC191, DDX46, SAG, TMEM68, MITD1, DPPA4, ZBTB8B, FAM161A, KCNJ5, YIPF4,
SGO2, ZNF681, CNR2, ZNF506, SRP19, C5AR2, LRRC2, ZNF26, TAF1D, CRYZL1, NUBPL, ZNF7, GABPB2, UTP15, TRAPPC2, RSRC2, RSPH3, ZNF583, USP8, SLC35E3, ZNF791, NEMF, SENP7, TSGA10, LARP1B,
C17orf75, EXPH5, FCF1, SLTM, GPALPP1, RBM25, UPF2, SNX29P2, MTA3, PPIL6, TBCCD1, YTHDC1, FAM227A, MEMO1, GFOD2, GOSR1, XPNPEP3, AK9, KIN, VASH2, PRPF38B, STAG3L2, C15orf40, WDR31, DCDC1,
CBX3, ZBTB25, KIF3A, CEP126, RP11-307A17.2, ART3, TMEM161B, FBXL20, ZNF713, FAM177A1, MGC2752, PEAK3, ZNF383, RPL32P3, PPIG, TSLIG2, PCDHB1, LRRIQ1, CSPP1, RBBP6, FBXO48, MRPS17P1, LLPH, ZNF844, ZNF432,
SAMD15, PNPT1, ZNF302, WDR12, FAM133B, TRIM73, SPRYD4, CCAR1, ZC3H13, LARP7, TNFRSF9, RPP14, PGBD4, AK7, LSM8, PTGES3L, DRC8, BBS5, FRMPD1, MNAT1, ANKRD12, ZNF554, RASEF, LRRC49, AP003068.18,
ERC2, GIMAP2, ABCB5, THAP5, METTL21A, LYPD5, WHAMM, SLC4A8, RPGR, CCNB3P1, P2RX5-TAX1BP3, SEC62, TMEM116, ZC3H8, ORC6, PRXL2C, MDM2, HINT3, MAGI1, CWF19L2, CA5B, KCNK6, FBXO22, DCDC2, CRTAM,
AC025335.1, ACOT9, METAP2, IFT56, TATDN3, RP11-566K19.12, HRH4, SCRG1, ZNF714, CRIPTO3, CD200, UPF3B, DYNC1I2, ODF2L, ZNF555, MTDH, ZNF347, GUSBP5, ZNF200, TSLIG3C, ZNF396, TADA2A, DRC9, ZNF430, RASGRP3,
CFAP221, CFAP97D1, EIF5B, RSBN1L, CABYR, RSF1, CCR4, EXOSC8, USP49, SCAND2P, RIMS2, NSRP1, ZRSR2, FRA10AC1, AC074019.2, RNF115, CFAP251, BDP1, DHFR2, ZNF397, NAA15, CMB9-22P13.1, ZNF675, CACNA1A, METTL2B,
GEMIN6, PRRG4, COX18, RP11-2I17.1, SOX4, ZNF677, EFCAB11, NEK5, CCDC90B, GDPGP1, PABIR3, TAF8, CEP162, AHI1, FAM221A, RBM22P2, MTO1, RNFT2, LUC7L3, AP4S1, PCBD2, MLANA, ARGLU1, ZNF329, ZNF619,
CEP57L1, EXOC1, ZNF774, SHTN1, RAET1E, HINFP, EBAG9, ACBD7, DNAJC7, CCL16, ZNF826P, CD28, IFT54, ZFP42, GTF2IP1, MCF2L2, ANKUB1, ARID4A, KIR3DX1, RBM43, ZKSCAN3, ZCCHC8, GATAD1, SMIM14, OR7D2,
DNAI7, ZNF527, PPP2R3C, ZNF665, ESF1, ARMC2, TUBD1, ZNF669, RP11-762H8.2, CHST12, ZNF283, HSPA4L, IHO1, IMMP1L, SPAG1, ERICH1, TMEM192, ANKRD49, LCA5L, HMGB1P39, HYKK, CCDC39, SLC36A2, NPHP1, SNX22,
PPM1K, DOCK8-AS1, LRRC69, IRAK1BP1, CEBPZOS, GPR155, LIN28A, NEUROD2, CEP41, SREK1, DRAXIN, HOGA1, ZMAT1, PNMA2, CWC25, GMEB1, DNAAF11, CRPPA, POLR1G, ATP6AP1L, TRIM72, RPGRIP1L, GTPBP8, TCF23, RAD51D
